PMC5640240-ppat.1006668.s013.xlsx-BETA4-379 Common Elements In shEP400-1 BETA shEP400-3 BETA shMYCL BETA And shEP400-2 BETA BHLHE23
Homo sapiens, Enrichr library Rummagene transcription factors

Study: PMC5640240
Set type: gene sets mined from supplementary tables of open-access papers
Resource: https://rummagene.com/

Genes (383):
MTPAP, DTD1, RO60, NKAPD1, PATZ1, ZBTB12, PSAT1, H2AZ2, CPSF3, RBM3, PIGM, TFAP4, RCC1, SFPQ, SPRYD4, SMARCA4, ANP32E, RBBP4, EML3, MRPL19, UQCC6, TMEM63C, VPS45, ZNF146, ACACA,
SUMO3, ENTREP3, ESRP2, CNOT9, SLC39A6, PKN1, CHAC2, TRIM8, NOLC1, HNRNPA1L2, HMGA1, HSPD1, REPIN1, MRPL37, ATXN2L, DESI1, STXBP4, SLC43A3, SEPHS2, NLN, MYL6B, SMPDL3B, PPA1, ADM2, MLST8,
KARS1, GTF3C2, IRGQ, LIG3, NOTUM, PSMD2, RCC2, PPRC1, ATP1A3, TUBE1, MATR3, GRIN2D, MTA1, EXOSC2, GPHN, GNL3L, SAPCD2, USP3, CACYBP, NAE1, GNB1L, PGAM4, HNRNPCL1, INHBE, UQCRH,
CKS1B, TRAF7, ZNF250, TRIM13, PRR15L, ZNF3, ZFP62, MFNG, NME1, EIF5A, KIF5C, NDUFS1, ZNF771, TOMM20, DENR, NABP2, SEC24A, LONP1, CCT6A, MAST1, HSPE1, KPNA3, GOT2, UGDH, DNM1,
IVNS1ABP, MTHFD1, PRPSAP1, NME4, UBE2G2, ZNF362, AP1M2, PPP1R14B, RNF44, CCT5, SCAMP5, TPI1, PCSK6, PDCD11, MRPL47, VGF, RDH11, ZNF8, RASA1, MRPL20, MRPS16, BAG1, TOR4A, PTCD3, FABP5,
PGAM1, ZNF562, ACBD5, PRDX1, ZNF561, BUB1B, STIP1, RAB25, GNG8, EIF5AL1, HNRNPA1, HSD17B10, KDELR1, ZNF652, HPDL, HSPB1, SLIRP, YWHAQ, CDK8, CDK4, HAX1, AFMID, POP1, PTPRF, PEX5L,
PA2G4, HSD11B2, THBS3, PTGES2, SLC39A10, ALDH1B1, SLCO4A1, COMT, ENO1, EFNA2, DLAT, TMEM216, GPI, RBM15B, PSME3, NLGN2, FLAD1, MEMO1, NMNAT2, CSTF3, ZNF267, HNRNPCL4, DUSP7, LRRC41, NDUFAB1,
NAA11, ZFP14, UQCRHL, NACC1, CLNS1A, POU4F1, RBM12, CHRNA3, PAFAH1B2, UNC13B, WDR12, MCRIP2, TFRC, PDAP1, MOB3A, ZFP91, CCT3, CLDN7, SLC35B1, HNRNPC, ATP5F1B, RPF2, PYCR1, KRI1, ZNF266,
CTR9, FBXL19, CCDC47, DPM3, LARP1, XBP1, ALKBH2, ATP5ME, TXNL4A, TMEM267, DCAF13, GART, NUP88, PSMD11, PGAM5, CNBP, HOXD3, PSME2, NDUFAF8, SETSIP, TRIM25, PRMT1, TMEM138, IARS1, FAM162A,
HOOK2, PPFIA3, HSD17B1, INSM1, ZNF836, MRPL17, MXD1, BRSK1, NHP2, RRN3P2, FAM220A, NAA25, NR2F6, PRMT3, ATP5PF, ATAT1, MACO1, ABCA2, ADAR, RASD2, ECE2, EIF4E, XPO6, RCOR2, ALG3,
CSNK1G2, ZNF142, VPS72, CRAMP1, UBAP2L, DDX5, DUSP2, THOC5, MRPL42, MRPL3, LRRC8D, XPO5, PSMB2, DAGLB, CALM1, NIPSNAP1, MLF2, EI24, FBXL20, ST3GAL1, GRPEL2, ZDHHC9, PHF23, ZBTB7B, MRPL30,
ETV6, DHX33, WDR82, EXOC3L1, COX5A, AGPAT1, PCNP, GNL3, METTL26, E2F4, OSGEP, TIMM50, DLL4, EHMT2, SLC7A6, RRN3, SF3A3, KIAA0586, WIZ, PPIL1, CUTA, PAICS, ISOC2, CCDC28B, GPT2,
ATP5MK, MDM2, TRIM65, FABP5P3, ETF1, HDHD5, HSBP1, MEX3A, IFRD2, NDUFAF6, MRPL12, TLCD3B, ZNF35, PSMB6, POLR2D, ARHGAP9, KDM1A, C1QBP, PSMA4, KIF20A, BDH1, FKBP4, ADAM15, FHOD1, RPRD1A,
CDC123, UCK2, PRPF19, MRPS34, SLC35A4, KCNQ1, ABCE1, PLEKHA3, ERH, PPP2R5E, UBE2M, VPS26B, HMOX2, PPAT, SRSF1, CYP51A1, ZNF841, NDUFS5, BRIX1, AHSA1, ZNF444, LRP5, FKBP7, PSMA3, SET,
TCP1, XRCC5, ENTR1, FRAT2, ZBED3, IREB2, HNRNPA1L3, TCOF1, KRTCAP2, EIF4EBP1, FADS1, HNRNPCL2, NUDT5, ELAPOR2, SNRNP40, ZNF598, KPNA6, DIPK1B, ZNF7, PHF20, ASNS, HDAC2, CHD7, LIX1L, NAT10,
PIMREG, BAG2, PRSS8, GALK2, CSDE1, TIMM8B, FAM220BP, MLLT11
